Gene set: Cardiac arrest
Species: Homo sapiens
Database: Enrichr library Jensen DISEASES
Set type: genes associated with a disease
Resource: http://diseases.jensenlab.org/

Genes (21):
- ABCB6 (ATP binding cassette subfamily B member 6 (LAN blood group))
- ACER3 (alkaline ceramidase 3)
- ANAPC1 (anaphase promoting complex subunit 1)
- CCPG1 (cell cycle progression 1)
- CRCP (CGRP receptor component)
- ENO2 (enolase 2)
- ERC2 (ELKS/RAB6-interacting/CAST family member 2)
- EXOSC10 (exosome component 10)
- FASTKD4 (FASTK mitochondrial RNA regulator 4)
- KCNE1 (potassium voltage-gated channel subfamily E regulatory subunit 1)
- KCNJ2 (potassium inwardly rectifying channel subfamily J member 2)
- LBR (lamin B receptor)
- LRSAM1 (leucine rich repeat and sterile alpha motif containing 1)
- MLX (MAX dimerization protein MLX)
- PLPBP (pyridoxal phosphate binding protein)
- RFXANK (regulatory factor X associated ankyrin containing protein)
- S100B (S100 calcium binding protein B)
- SLC22A4 (solute carrier family 22 member 4)
- SLITRK1 (SLIT and NTRK like family member 1)
- TRT-CGT2
- TSLIG1 (tRNA splicing ligase complex subunit 1)
